# Porokeratosis disseminated superficial actinic 2

Organism: Homo sapiens
Source: Enrichr library Rare Diseases AutoRIF ARCHS4 Predictions
Set type: genes associated with a disease
Resource: https://amp.pharm.mssm.edu/geneshot/

Genes (200):
CANX UBE3C GS1-124K5.7 SH3PXD2A ITGAV KIFC3 PFKP FNDC3B THBS1 B4GALT1 CLIC4 RP11-133L14.2 CAST CRIM1 CKAP4 ACTN1 MMP14 TGFBI CAPN2 TMED5 SLK VAMP3 GPR107 ISM2 APLP2
ITGA3 SRXN1 CLPSL2 PTPRK RP11-252A24.8 PLEKHM2 SGMS2 MICAL2 CYTH3 ANLN RP11-420A21.1 LAMP1 IL6ST ATL3 LAMC1 TPD52L2 MYO1C NIBAN2 HEG1 GNS MYOF PKM SLC38A2 PALM2AKAP2 PIP5K1A
LPAR1 PTPN11 CTSL SNX9 SDC4 ETF1 PDCD1LG2 PLOD1 CAV1 FLNB FZD6 ITGB1 TIMP2 MYH9 NOMO2 EMP1 TMBIM1 CAV2 CALU TWF1 ANXA2 RP11-383G10.1 CYFIP1 HTR4 CD59
RRBP1 ASPH HDLBP TIPARP SLC16A3 FGD6 TRAM1 ZNF37CP PPARD PTPN14 ERRFI1 GLUD1 TNFRSF12A SLC39A7 MET TMOD3 TNS3 PARVA SEPTIN10 CD109 IPO7 BPNT2 AFAP1 ARHGAP29 LRRC59
EFR3A RAB11FIP5 RAD23B MAPKAP1 ANXA5 ARFGEF2 BCAR3 GALNT2 LHFPL2 CALR CDC42BPB FPR3 SSR3 NCEH1 TRIO RP11-90O23.1 BCL2L2 FN1 ZFP91 MYO1B UBE2Z NPTN ZNF781 NT5E SASH1
SHB GNB1 CREB3L2 ANO6 PLOD2 ACTN4 TPM4 F3 RP11-700F16.2 WDR1 NDST1 CHST3 HEXB ITGA2 SYNJ2 SEC61A1 LGALS1 TRAM2 FMNL2 ADIPOR2 SNAPC5P1 TBC1D2 PERP TEAD1 LMNA
SETD7 SPTBN1 PRNP CSRP1 ADAM9 DRAM1 CHMP4B ATP13A3 LIMA1 CTD-2623N2.3 ITGB5 OVCH1 LACC1 DLG1 TM4SF1 NPC1 FRMD6 PI4K2A CTSA HERC2P7 SLC9D1 PVR ZDHHC5 CLTC OTUD7B
MYO1E SURF4 ALCAM AFF4 ECM1 OSMR NOMO1 NFE2L2 CTSB AC090094.1 GNA12 DAB2 CDC50A FAM168B NCKAP1 MXRA7 COPG1 SLC25A43 CTNNA1 EXT1 SCARB2 FSTL3 PXDC1 CAVIN1 SQSTM1
